Organism: Homo sapiens
Source: DGIdb

Targets (6):
- ANPEP (alanyl aminopeptidase, membrane): NCI
- GLI1 (GLI family zinc finger 1): DTC
- GPBAR1 (G protein-coupled bile acid receptor 1): agonist; GuideToPharmacology
- GSK3B (glycogen synthase kinase 3 beta): DTC
- SAE1 (SUMO1 activating enzyme subunit 1): DTC
- UBA2 (ubiquitin like modifier activating enzyme 2): DTC

Compound: BETULINIC ACID
